ether hydrolase activity
Rattus norvegicus, Gene Ontology annotations

Catalysis of the hydrolysis of an ether bond, -O-.

Identifier: GO:0016803
Parent terms: is a hydrolase activity, acting on ether bonds
Child terms with annotated genes: epoxide hydrolase activity (7); leukotriene-A4 hydrolase activity (1); cholesterol-5,6-oxide hydrolase activity (2); alkenylglycerophosphocholine hydrolase activity (2)
Aspect: molecular function
Evidence codes: IEA electronic annotation

Genes annotated directly (1):
- Ephx1 (epoxide hydrolase 1): enables, IEA

Further genes annotated to more specific terms (10):
- Ephx4 (epoxide hydrolase 4)
- Ephx3 (epoxide hydrolase 3)
- Alox15 (arachidonate 15-lipoxygenase)
- Ebp (EBP, cholestenol delta-isomerase)
- Dhcr7 (7-dehydrocholesterol reductase)
- Tmem86b (transmembrane protein 86B)
- Tmem86a (transmembrane protein 86A)
- Lta4h (leukotriene A4 hydrolase)
- Akr7a2 (aldo-keto reductase family 7, member A2)
- Ephx2 (epoxide hydrolase 2)
